PHOSPHODIESTERASE INHIBITOR
Homo sapiens, DGIdb

Targets (4):
- HSPA4 (heat shock protein family A (Hsp70) member 4): NCI
- PRL (prolactin): NCI
- PCSK1 (proprotein convertase subtilisin/kexin type 1): NCI
- PLAU (plasminogen activator, urokinase): NCI
